Organism: Homo sapiens
Source: miEAA, GO Annotations indirect mature

microRNAs (695):
hsa-miR-4793-3p, hsa-miR-532-3p, hsa-miR-27b-5p, hsa-miR-106a-5p, hsa-miR-612, hsa-miR-6790-3p, hsa-miR-150-5p, hsa-miR-4654, hsa-miR-6785-5p, hsa-miR-3152-3p, hsa-miR-6799-5p, hsa-miR-504-5p, hsa-miR-892c-5p, hsa-miR-144-5p, hsa-miR-7849-3p, hsa-miR-7705, hsa-miR-383-3p, hsa-miR-6513-5p, hsa-miR-452-3p, hsa-miR-627-3p, hsa-miR-6861-3p, hsa-miR-6731-3p, hsa-miR-6126, hsa-miR-193b-3p, hsa-miR-6865-5p,
hsa-miR-583, hsa-miR-3691-3p, hsa-miR-130b-3p, hsa-miR-1296-3p, hsa-miR-5008-3p, hsa-miR-23a-3p, hsa-miR-1236-3p, hsa-miR-4799-5p, hsa-miR-1234-3p, hsa-miR-5699-3p, hsa-miR-5583-3p, hsa-miR-3187-5p, hsa-miR-584-5p, hsa-miR-6791-3p, hsa-miR-485-5p, hsa-miR-4736, hsa-miR-5195-3p, hsa-miR-8081, hsa-miR-105-5p, hsa-miR-509-3-5p, hsa-miR-490-3p, hsa-miR-4322, hsa-miR-499a-3p, hsa-miR-920, hsa-miR-9500,
hsa-miR-6746-5p, hsa-miR-6864-3p, hsa-miR-4686, hsa-miR-4769-5p, hsa-miR-3139, hsa-miR-335-5p, hsa-miR-6787-5p, hsa-miR-143-5p, hsa-miR-4798-3p, hsa-miR-3686, hsa-miR-6826-3p, hsa-miR-4755-5p, hsa-miR-122-5p, hsa-miR-203a-5p, hsa-miR-1273h-5p, hsa-miR-4255, hsa-miR-587, hsa-miR-6822-5p, hsa-miR-375-3p, hsa-miR-6833-3p, hsa-miR-92a-1-5p, hsa-miR-744-5p, hsa-miR-6864-5p, hsa-miR-302c-3p, hsa-miR-519a-5p,
hsa-miR-6809-3p, hsa-miR-7160-5p, hsa-miR-519d-5p, hsa-miR-146a-5p, hsa-miR-4659b-3p, hsa-miR-5189-3p, hsa-miR-1304-3p, hsa-miR-17-5p, hsa-miR-26a-5p, hsa-miR-548u, hsa-miR-522-5p, hsa-miR-1537-5p, hsa-miR-125b-5p, hsa-miR-509-5p, hsa-miR-3620-3p, hsa-miR-8071, hsa-miR-3978, hsa-miR-6751-3p, hsa-miR-374a-5p, hsa-miR-6832-5p, hsa-miR-6754-3p, hsa-miR-100-5p, hsa-miR-548g-5p, hsa-miR-6768-3p, hsa-miR-887-5p,
hsa-miR-766-3p, hsa-miR-424-5p, hsa-miR-8069, hsa-miR-6747-3p, hsa-miR-548aj-5p, hsa-miR-6877-3p, hsa-miR-1250-3p, hsa-miR-1277-5p, hsa-miR-6819-3p, hsa-miR-513c-3p, hsa-miR-6750-5p, hsa-miR-518d-5p, hsa-miR-129-5p, hsa-miR-622, hsa-miR-6891-5p, hsa-miR-1179, hsa-miR-8073, hsa-miR-4743-3p, hsa-miR-31-5p, hsa-miR-4735-5p, hsa-miR-193a-3p, hsa-miR-519b-5p, hsa-miR-7161-5p, hsa-miR-6499-3p, hsa-miR-6768-5p,
hsa-miR-508-5p, hsa-miR-6830-3p, hsa-miR-3622b-5p, hsa-miR-515-5p, hsa-miR-6727-3p, hsa-miR-6505-3p, hsa-miR-99b-5p, hsa-miR-3688-5p, hsa-miR-4713-5p, hsa-miR-328-3p, hsa-miR-122b-3p, hsa-miR-4766-3p, hsa-miR-708-5p, hsa-miR-6843-3p, hsa-miR-34c-5p, hsa-miR-1199-5p, hsa-miR-548av-3p, hsa-miR-34a-5p, hsa-miR-4511, hsa-miR-505-3p, hsa-miR-3160-5p, hsa-miR-6504-3p, hsa-miR-548s, hsa-miR-4732-5p, hsa-miR-4695-5p,
hsa-miR-2355-5p, hsa-miR-4500, hsa-miR-649, hsa-miR-96-5p, hsa-miR-6089, hsa-miR-762, hsa-miR-654-5p, hsa-miR-5692c, hsa-miR-6879-3p, hsa-miR-30c-1-3p, hsa-miR-3665, hsa-miR-197-3p, hsa-miR-93-3p, hsa-miR-4701-5p, hsa-miR-4455, hsa-miR-20b-3p, hsa-miR-484, hsa-miR-182-5p, hsa-miR-548t-3p, hsa-miR-574-5p, hsa-miR-4478, hsa-miR-542-5p, hsa-miR-6887-3p, hsa-miR-106b-5p, hsa-miR-1245a,
hsa-miR-487b-5p, hsa-miR-135a-5p, hsa-miR-27b-3p, hsa-miR-6873-3p, hsa-miR-4324, hsa-miR-520b-3p, hsa-miR-2276-5p, hsa-miR-218-5p, hsa-miR-6721-5p, hsa-miR-605-5p, hsa-miR-5591-5p, hsa-miR-2278, hsa-miR-6515-3p, hsa-miR-215-5p, hsa-miR-4789-3p, hsa-miR-4425, hsa-miR-2116-5p, hsa-miR-125a-5p, hsa-miR-3667-3p, hsa-miR-592, hsa-miR-4305, hsa-miR-6821-3p, hsa-miR-1233-5p, hsa-miR-27a-3p, hsa-miR-3675-5p,
hsa-miR-340-5p, hsa-miR-372-5p, hsa-miR-205-5p, hsa-miR-200b-3p, hsa-miR-374b-5p, hsa-miR-6829-3p, hsa-miR-6815-5p, hsa-miR-3925-5p, hsa-miR-4728-5p, hsa-miR-4672, hsa-miR-4435, hsa-miR-4258, hsa-miR-617, hsa-miR-497-5p, hsa-miR-6875-3p, hsa-miR-2861, hsa-miR-9-3p, hsa-miR-6744-3p, hsa-miR-222-3p, hsa-miR-4700-3p, hsa-miR-891b, hsa-miR-146a-3p, hsa-miR-3689b-3p, hsa-miR-4495, hsa-miR-5186,
hsa-miR-6808-5p, hsa-miR-4722-3p, hsa-miR-1-3p, hsa-miR-3121-5p, hsa-miR-21-3p, hsa-miR-6773-3p, hsa-miR-6132, hsa-miR-1247-3p, hsa-miR-7106-5p, hsa-miR-4757-5p, hsa-miR-376a-5p, hsa-miR-218-2-3p, hsa-miR-4793-5p, hsa-miR-541-3p, hsa-miR-518e-5p, hsa-miR-142-3p, hsa-miR-7856-5p, hsa-miR-5196-3p, hsa-miR-3941, hsa-miR-6781-3p, hsa-miR-6849-3p, hsa-miR-2909, hsa-miR-511-3p, hsa-miR-149-3p, hsa-miR-3688-3p,
hsa-miR-6826-5p, hsa-miR-24-3p, hsa-miR-500a-5p, hsa-miR-30b-3p, hsa-miR-575, hsa-miR-889-3p, hsa-miR-3646, hsa-miR-1237-3p, hsa-miR-509-3p, hsa-miR-15b-5p, hsa-miR-660-3p, hsa-miR-936, hsa-miR-6771-5p, hsa-miR-3173-3p, hsa-miR-6818-5p, hsa-miR-1292-3p, hsa-miR-6507-5p, hsa-miR-4520-3p, hsa-miR-188-5p, hsa-miR-4725-5p, hsa-miR-514a-5p, hsa-miR-6867-5p, hsa-miR-661, hsa-miR-4694-3p, hsa-miR-299-3p,
hsa-miR-30c-5p, hsa-miR-3176, hsa-miR-371a-5p, hsa-miR-4458, hsa-miR-340-3p, hsa-miR-6090, hsa-miR-6828-5p, hsa-miR-6838-5p, hsa-miR-103a-3p, hsa-miR-519e-5p, hsa-miR-1305, hsa-miR-4648, hsa-miR-339-5p, hsa-miR-423-5p, hsa-miR-149-5p, hsa-miR-588, hsa-miR-603, hsa-miR-125a-3p, hsa-miR-6870-3p, hsa-miR-186-3p, hsa-miR-6079, hsa-miR-6891-3p, hsa-miR-607, hsa-miR-7106-3p, hsa-miR-148b-3p,
hsa-miR-523-5p, hsa-miR-4465, hsa-miR-5693, hsa-miR-548g-3p, hsa-miR-335-3p, hsa-miR-6893-5p, hsa-miR-145-5p, hsa-miR-6888-5p, hsa-miR-4662a-5p, hsa-miR-526a-5p, hsa-miR-5011-5p, hsa-miR-3934-5p, hsa-miR-4647, hsa-miR-3159, hsa-miR-545-3p, hsa-let-7d-5p, hsa-miR-450a-1-3p, hsa-miR-329-3p, hsa-miR-190b-5p, hsa-miR-153-5p, hsa-miR-487a-5p, hsa-miR-5189-5p, hsa-miR-7973, hsa-miR-216a-5p, hsa-miR-665,
hsa-miR-203a-3p, hsa-miR-1279, hsa-miR-7151-3p, hsa-miR-548c-3p, hsa-miR-3158-3p, hsa-miR-3652, hsa-miR-6870-5p, hsa-miR-4645-3p, hsa-miR-505-5p, hsa-miR-660-5p, hsa-miR-4316, hsa-miR-3672, hsa-miR-3922-3p, hsa-miR-3940-3p, hsa-miR-6860, hsa-miR-500b-3p, hsa-miR-1207-5p, hsa-miR-128-3p, hsa-miR-1208, hsa-miR-570-3p, hsa-miR-7157-3p, hsa-miR-186-5p, hsa-miR-30b-5p, hsa-miR-4520-2-3p, hsa-miR-1271-5p,
hsa-miR-4666b, hsa-miR-6788-5p, hsa-miR-93-5p, hsa-miR-208b-5p, hsa-miR-133b, hsa-miR-449b-5p, hsa-let-7b-5p, hsa-miR-3908, hsa-miR-101-3p, hsa-miR-3184-5p, hsa-miR-2116-3p, hsa-miR-4523, hsa-miR-7853-5p, hsa-miR-5006-3p, hsa-miR-30d-5p, hsa-miR-4514, hsa-miR-1976, hsa-miR-4676-5p, hsa-miR-2117, hsa-miR-19a-3p, hsa-miR-548as-3p, hsa-miR-4781-5p, hsa-miR-548at-3p, hsa-miR-412-3p, hsa-miR-1285-3p,
hsa-miR-6802-5p, hsa-miR-376a-2-5p, hsa-miR-9-5p, hsa-miR-4656, hsa-miR-3187-3p, hsa-miR-4279, hsa-miR-8087, hsa-miR-6874-5p, hsa-miR-6892-3p, hsa-miR-770-5p, hsa-miR-6827-5p, hsa-miR-3137, hsa-miR-455-3p, hsa-miR-4329, hsa-miR-522-3p, hsa-miR-940, hsa-miR-4761-3p, hsa-miR-7977, hsa-miR-615-3p, hsa-miR-506-3p, hsa-miR-4777-5p, hsa-miR-185-3p, hsa-miR-20a-5p, hsa-miR-5190, hsa-miR-1288-5p,
hsa-miR-6780a-5p, hsa-miR-26a-2-3p, hsa-miR-4319, hsa-miR-515-3p, hsa-miR-892c-3p, hsa-miR-499b-3p, hsa-miR-6836-5p, hsa-miR-3929, hsa-miR-1182, hsa-miR-4421, hsa-miR-586, hsa-miR-7851-3p, hsa-miR-122b-5p, hsa-miR-3138, hsa-miR-4266, hsa-miR-92a-3p, hsa-miR-4662b, hsa-miR-5008-5p, hsa-miR-4635, hsa-miR-8055, hsa-miR-124-3p, hsa-miR-873-3p, hsa-miR-517c-3p, hsa-miR-130a-3p, hsa-miR-195-5p,
hsa-miR-4661-3p, hsa-let-7c-5p, hsa-miR-3663-5p, hsa-miR-1294, hsa-miR-4659a-3p, hsa-miR-6516-3p, hsa-miR-548ap-3p, hsa-miR-4723-5p, hsa-miR-4659a-5p, hsa-miR-552-3p, hsa-miR-4492, hsa-miR-188-3p, hsa-miR-6513-3p, hsa-miR-6869-5p, hsa-miR-8485, hsa-miR-6814-5p, hsa-miR-4776-3p, hsa-miR-3184-3p, hsa-miR-3671, hsa-miR-4677-3p, hsa-miR-580-5p, hsa-miR-3913-5p, hsa-miR-323a-3p, hsa-miR-1301-3p, hsa-miR-7111-5p,
hsa-miR-1178-3p, hsa-miR-4296, hsa-miR-1827, hsa-miR-379-3p, hsa-miR-4692, hsa-miR-148a-5p, hsa-miR-939-3p, hsa-miR-6779-5p, hsa-miR-4727-3p, hsa-miR-10b-5p, hsa-miR-6134, hsa-miR-1248, hsa-miR-941, hsa-miR-16-5p, hsa-miR-371b-5p, hsa-miR-92b-3p, hsa-miR-190a-5p, hsa-miR-5588-3p, hsa-miR-5700, hsa-miR-519c-5p, hsa-miR-208a-5p, hsa-miR-597-5p, hsa-miR-4529-3p, hsa-miR-6883-5p, hsa-miR-7150,
hsa-miR-3122, hsa-miR-7703, hsa-miR-4418, hsa-miR-3689d, hsa-miR-764, hsa-miR-466, hsa-miR-3149, hsa-miR-26b-5p, hsa-miR-7110-3p, hsa-miR-765, hsa-miR-4740-3p, hsa-miR-6081, hsa-miR-4718, hsa-miR-8079, hsa-miR-3145-5p, hsa-miR-5692b, hsa-miR-494-3p, hsa-miR-4659b-5p, hsa-miR-4755-3p, hsa-miR-27a-5p, hsa-miR-378a-5p, hsa-miR-18a-5p, hsa-miR-513a-3p, hsa-miR-5683, hsa-miR-32-5p,
hsa-miR-23b-3p, hsa-miR-4751, hsa-miR-891a-3p, hsa-miR-140-3p, hsa-miR-548x-5p, hsa-miR-7854-3p, hsa-miR-758-5p, hsa-miR-4454, hsa-miR-5590-5p, hsa-miR-3162-5p, hsa-miR-204-5p, hsa-miR-4446-5p, hsa-miR-1224-3p, hsa-miR-100-3p, hsa-let-7f-5p, hsa-miR-4799-3p, hsa-miR-518f-5p, hsa-miR-663a, hsa-miR-7107-5p, hsa-miR-6737-3p, hsa-miR-520c-5p, hsa-miR-3133, hsa-miR-8068, hsa-miR-1303, hsa-miR-544b,
hsa-miR-6858-3p, hsa-miR-6778-3p, hsa-let-7a-5p, hsa-miR-5087, hsa-miR-640, hsa-miR-6795-3p, hsa-miR-4294, hsa-miR-4761-5p, hsa-miR-300, hsa-miR-4722-5p, hsa-miR-5007-5p, hsa-miR-107, hsa-miR-6720-5p, hsa-miR-1297, hsa-miR-556-3p, hsa-miR-5692a, hsa-miR-4707-3p, hsa-miR-4482-3p, hsa-miR-342-3p, hsa-miR-584-3p, hsa-miR-138-5p, hsa-miR-1908-5p, hsa-miR-345-3p, hsa-miR-514b-5p, hsa-miR-7158-5p,
hsa-miR-642a-5p, hsa-miR-5698, hsa-miR-98-5p, hsa-miR-4677-5p, hsa-miR-99a-5p, hsa-miR-4280, hsa-miR-625-3p, hsa-miR-138-2-3p, hsa-miR-4652-3p, hsa-miR-548aw, hsa-miR-6734-3p, hsa-miR-3134, hsa-miR-4426, hsa-miR-3190-5p, hsa-miR-224-3p, hsa-miR-548f-5p, hsa-miR-526b-5p, hsa-miR-139-5p, hsa-miR-4524a-3p, hsa-miR-4670-3p, hsa-miR-6825-5p, hsa-miR-122-3p, hsa-miR-759, hsa-miR-22-5p, hsa-miR-4283,
hsa-let-7e-5p, hsa-miR-6851-5p, hsa-miR-200c-3p, hsa-miR-448, hsa-miR-30e-5p, hsa-miR-202-3p, hsa-miR-15a-5p, hsa-miR-7850-5p, hsa-miR-362-3p, hsa-miR-4753-5p, hsa-miR-30a-5p, hsa-miR-380-3p, hsa-miR-4720-5p, hsa-miR-148a-3p, hsa-miR-132-3p, hsa-miR-5584-5p, hsa-miR-6778-5p, hsa-miR-5007-3p, hsa-miR-4789-5p, hsa-miR-1468-3p, hsa-miR-346, hsa-miR-4999-5p, hsa-miR-6760-3p, hsa-miR-6726-5p, hsa-miR-4775,
hsa-miR-513c-5p, hsa-let-7g-5p, hsa-miR-1257, hsa-miR-670-5p, hsa-miR-671-5p, hsa-miR-126-3p, hsa-miR-5695, hsa-miR-4768-3p, hsa-miR-2682-3p, hsa-miR-3621, hsa-miR-190a-3p, hsa-miR-4763-3p, hsa-miR-552-5p, hsa-miR-4508, hsa-miR-5093, hsa-miR-616-5p, hsa-miR-3135b, hsa-miR-4489, hsa-miR-4300, hsa-miR-6878-3p, hsa-miR-28-5p, hsa-miR-302d-3p, hsa-miR-497-3p, hsa-miR-4430, hsa-miR-4517,
hsa-miR-4498, hsa-miR-146b-5p, hsa-miR-5689, hsa-miR-4683, hsa-miR-4503, hsa-miR-6735-3p, hsa-miR-630, hsa-miR-3606-3p, hsa-miR-26a-1-3p, hsa-miR-224-5p, hsa-miR-4668-5p, hsa-miR-1200, hsa-miR-553, hsa-miR-144-3p, hsa-miR-373-5p, hsa-miR-6866-3p, hsa-miR-411-3p, hsa-miR-7153-5p, hsa-miR-155-5p, hsa-miR-17-3p, hsa-miR-33a-3p, hsa-miR-6807-5p, hsa-miR-3662, hsa-miR-4649-3p, hsa-miR-192-5p,
hsa-miR-5588-5p, hsa-miR-3689c, hsa-miR-4265, hsa-miR-449a, hsa-miR-6501-3p, hsa-miR-221-5p, hsa-miR-504-3p, hsa-miR-6510-5p, hsa-miR-6868-3p, hsa-miR-6817-3p, hsa-miR-590-3p, hsa-miR-10a-5p, hsa-miR-6512-3p, hsa-miR-6072, hsa-miR-376a-3p, hsa-miR-494-5p, hsa-miR-3689a-3p, hsa-miR-548aa, hsa-miR-1825, hsa-miR-3616-3p, hsa-miR-96-3p, hsa-miR-196a-3p, hsa-miR-4323, hsa-miR-19b-3p, hsa-miR-5001-5p,
hsa-miR-29a-3p, hsa-miR-6767-3p, hsa-miR-6845-3p, hsa-miR-4668-3p, hsa-miR-548b-3p, hsa-miR-4768-5p, hsa-miR-4732-3p, hsa-miR-3148, hsa-miR-548e-5p, hsa-miR-548ay-3p, hsa-let-7i-5p, hsa-miR-493-3p, hsa-miR-30c-2-3p, hsa-miR-4252, hsa-miR-548au-3p, hsa-miR-4779, hsa-miR-6848-3p, hsa-miR-6131, hsa-miR-517a-3p, hsa-miR-211-5p

microRNA set: regulation of cell adhesion (GO:0030155)
